Disease: Adams-Oliver syndrome 4
Species: Homo sapiens
Database: GenCC gene-disease validity submissions
Identifier: MONDO:0014124

Genes (1):
- EOGT (EGF domain specific O-linked N-acetylglucosamine transferase): moderate (autosomal recessive, Ambry Genetics); strong (autosomal recessive, Labcorp Genetics (formerly Invitae)) PMID:23522784 PMID:23860037; definitive (autosomal recessive, G2P) PMID:23522784; strong (autosomal recessive, PanelApp Australia) PMID:23522784 PMID:29924900; 1 more
